elevated level of mitotic sister chromatid exchange
Mus musculus, Mouse Genome Informatics, Mammalian Phenotype annotations of single-gene genotypes

increased number of crossovers between sister chromatids during mitosis resulting in increased numbers of reciprocal exchanges of DNA between the two chromosomes; normally crossover exchanges are supressed during mitosis and only occur in meiosis

Identifier: MP:0003701
Synonyms: elevated SCE
Parent terms: is a abnormal mitosis

Genes whose perturbation gives this phenotype (11):
- Recql (RecQ protein-like): Recql<tm1Pjb>/Recql<tm1Pjb> PMID:17158923
- Cda (cytidine deaminase): Cda<tm1d(EUCOMM)Wtsi>/Cda<tm1d(EUCOMM)Wtsi> PMID:36496104
- Parp1 (poly (ADP-ribose) polymerase family, member 1): Parp1<tm1Jmdm>/Parp1<tm1Jmdm> PMID:9207086
- Recql5 (RecQ protein-like 5): Recql5<tm1.1Glu>/Recql5<tm1.1Glu> PMID:15831450
- scb (scabby): scb/scb PMID:1720867
- Ranbp2 (RAN binding protein 2): Ranbp2<tm1Jvd>/Ranbp2<tm1.1Jvd> PMID:18394993; Ranbp2<tm1Jvd>/Ranbp2<tm1Jvd> PMID:18394993
- Fancm (Fanconi anemia, complementation group M): Fancm<tm1.1Htr>/Fancm<tm1.1Htr> PMID:19561169
- Nsmce2 (NSE2/MMS21 homolog, SMC5-SMC6 complex SUMO ligase): Nsmce2<Gt(AA0032)Wtsi>/Nsmce2<+> PMID:26443207
- Pml (promyelocytic leukemia): Pml<tm1.1Ews>/Pml<tm1.1Ews> PMID:29191918
- Parp2 (poly (ADP-ribose) polymerase family, member 2): Parp2<tm1Jmdm>/Parp2<tm1Jmdm> PMID:12727891
- Lig3 (ligase III, DNA, ATP-dependent): Lig3<tm1Czhu>/Lig3<tm1Czhu> PMID:16648486
